Organism: Mus musculus
Source: miEAA, miRPathDB GO Molecular function mature

microRNAs (3):
mmu-miR-883a-3p mmu-miR-1954 mmu-miR-883b-3p

microRNA set: phosphorylase kinase activity
